aldosterone biosynthetic process (GO:0032342)
Homo sapiens, miEAA, GO Annotations indirect mature

microRNAs (17):
hsa-miR-1226-5p hsa-miR-1268a hsa-miR-1268b hsa-miR-24-3p hsa-miR-26b-5p hsa-miR-3616-3p hsa-miR-3937 hsa-miR-4511 hsa-miR-4666b hsa-miR-4710 hsa-miR-4721 hsa-miR-4780 hsa-miR-5011-3p hsa-miR-542-3p hsa-miR-623 hsa-miR-6780b-3p hsa-miR-6841-3p
